Regulator (lncRNA or gene): VPS13B-DT (VPS13B divergent transcript)
Species: Homo sapiens
Database: LncTarD

Positively regulated targets (1):
- IL11 (interleukin 11): Gastric cancer, interact with mRNA, cancer progression(+); PMID 31273847
